Organism: Homo sapiens
Source: Enrichr library Reactome 2022
Set type: genes taking part in a curated pathway
Resource: https://reactome.org/download-data

Genes (22):
- ATP6V1H (ATPase H+ transporting V1 subunit H)
- CORO1A (coronin 1A)
- CTSG (cathepsin G)
- DUSP16 (dual specificity phosphatase 16)
- ENO1 (enolase 1)
- GSK3A (glycogen synthase kinase 3 alpha)
- HGS (hepatocyte growth factor-regulated tyrosine kinase substrate)
- KPNA1 (karyopherin subunit alpha 1)
- KPNB1 (karyopherin subunit beta 1)
- MAPK1 (mitogen-activated protein kinase 1)
- MAPK3 (mitogen-activated protein kinase 3)
- NANOS2 (nanos C2HC-type zinc finger 2)
- PGK1 (phosphoglycerate kinase 1)
- RAB5A (RAB5A, member RAS oncogene family)
- RAB7A (RAB7A, member RAS oncogene family)
- RNF213 (ring finger protein 213)
- RPS27A (ribosomal protein S27a)
- TRIM27 (tripartite motif containing 27)
- UBA52 (ubiquitin A-52 residue ribosomal protein fusion product 1)
- UBB (ubiquitin B)
- UBC (ubiquitin C)
- VPS33B (VPS33B late endosome and lysosome associated)

Gene list: Response Of Mtb To Phagocytosis R-HSA-9637690
